Organism: Rattus norvegicus
Source: Alliance of Genome Resources disease annotations
Further genes annotated only to more specific terms: 1522
Evidence codes: IDA direct assay; IEA electronic annotation; IEP expression pattern; IMP mutant phenotype

Associated genes (84):
- Adra2a (adrenoceptor alpha 2A): marker, IEP PMID:12946573
- Adra2c (adrenoceptor alpha 2C): marker, IEP PMID:12946573
- Ank3 (ankyrin 3): marker, IEP PMID:10915577
- Apoa4 (apolipoprotein A4): marker, IEP PMID:2120218
- Apoe (apolipoprotein E): marker, IEP PMID:2419900 | implicated via orthology, IEA based on APOE (Hsa)
- Aqp9 (aquaporin 9): implicated, IMP PMID:31746418
- Artn (artemin): implicated, IMP PMID:18344995 | marker, IEP PMID:20302919
- Bdnf (brain-derived neurotrophic factor): implicated, IMP PMID:32822705 | marker, IEP PMID:11425916
- Capn2 (calpain 2): marker, IEP PMID:25150005
- Cbl (Cbl proto-oncogene): marker, IEP PMID:30021515
- Cblb (Cbl proto-oncogene B): marker, IEP PMID:30021515
- Ccl2 (C-C motif chemokine ligand 2): marker, IEP PMID:22466130; IEP PMID:28138318
- Cfl1 (cofilin 1): marker, IEP PMID:27216618
- Chl1 (cell adhesion molecule L1-like): marker, IEP PMID:21452236 | implicated, IMP PMID:21452236
- Chrna5 (cholinergic receptor nicotinic alpha 5 subunit): marker, IEP PMID:15652389
- Ctss (cathepsin S): implicated, IMP PMID:17551020 | marker, IEP PMID:18700000
- Ctsz (cathepsin Z): marker, IEP PMID:18700000
- Dag1 (dystroglycan 1): marker, IEP PMID:16254495
- Drd1 (dopamine receptor D1): marker, IEP PMID:22171983
- Drd2 (dopamine receptor D2): implicated, IMP PMID:22902996 | marker, IEP PMID:22171983
- Dusp1 (dual specificity phosphatase 1): marker via orthology, IEA based on DUSP1 (Hsa)
- Ephb2 (Eph receptor B2): marker, IEP PMID:32149862
- Erbb2 (erb-b2 receptor tyrosine kinase 2): implicated, IMP PMID:23437108
- Foxp3 (forkhead box P3): marker, IEP PMID:30858084
- Gch1 (GTP cyclohydrolase 1): implicated, IMP PMID:19922668
- Gh1 (growth hormone 1): implicated via orthology, IEA based on GH1 (Hsa)
- Grk2 (G protein-coupled receptor kinase 2): marker, IEP PMID:24216329
- Gstp1 (glutathione S-transferase pi 1): implicated via orthology, IEA based on GSTP1 (Hsa)
- Gstt1 (glutathione S-transferase theta 1): implicated via orthology, IEA based on GSTT1 (Hsa)
- Hhip (Hedgehog-interacting protein): marker, IEP PMID:19515211
- Hsp90aa1 (heat shock protein 90 alpha family class A member 1): marker, IEP PMID:39395636
- Hspa5 (heat shock protein family A (Hsp70) member 5): marker, IEP PMID:21940431
- Htr7 (5-hydroxytryptamine receptor 7): marker, IEP PMID:21693130
- Il10 (interleukin 10): implicated via orthology, IEA based on IL10 (Hsa) | implicated, IDA PMID:16949747; IMP PMID:25078297; IMP PMID:29084866
- Il10ra (interleukin 10 receptor subunit alpha): implicated, IMP PMID:29084866
- Il18 (interleukin 18): marker, IEP PMID:23000553
- Il1b (interleukin 1 beta): marker, IEP PMID:28138318 | implicated, IDA PMID:23121415
- Il6 (interleukin 6): marker, IEP PMID:21492407
- Il6r (interleukin 6 receptor): marker, IEP PMID:21492407
- Irf5 (interferon regulatory factor 5): marker, IEP PMID:29927790
- Itgam (integrin subunit alpha M): marker, IEP PMID:15145554
- Kcnb1 (potassium voltage-gated channel subfamily B member 1): marker, IEP PMID:24355600
- Kdr (kinase insert domain receptor): marker, IEP PMID:20705122
- L1cam (L1 cell adhesion molecule): implicated, IDA PMID:17640175
- Ltc4s (leukotriene C4 synthase): marker, IEP PMID:19908283
- Mir154 (microRNA 154): implicated, IMP PMID:31746418
- Mir221 (microRNA 221): implicated, IMP PMID:27059231
- Mir223 (microRNA 223): implicated, IDA PMID:28580822
- Mir96 (microRNA 96): marker, IEP PMID:19699278
- Mmp3 (matrix metallopeptidase 3): marker, IEP PMID:17027671
- Mmp7 (matrix metallopeptidase 7): marker, IEP PMID:17027671
- mt-Nd1 (NADH dehydrogenase 1, mitochondrial): implicated via orthology, IEA based on MT-ND1 (Hsa)
- Myh14 (myosin heavy chain 14): implicated via orthology, IEA based on MYH14 (Hsa)
- Nfatc1 (nuclear factor of activated T-cells 1): marker, IEP PMID:23386250
- Nfatc4 (nuclear factor of activated T-cells 4): marker, IEP PMID:23386250
- Ngf (nerve growth factor): implicated, IMP PMID:27392124 | marker, IEP PMID:11425916 | implicated via orthology, IEA based on NGF (Hsa)
- Ngfr (nerve growth factor receptor): implicated, IDA PMID:22669154 | marker, IEP PMID:22302815
- Nos1 (nitric oxide synthase 1): implicated, IDA PMID:23342771
- Ntrk2 (neurotrophic receptor tyrosine kinase 2): marker, IEP PMID:25880108
- Nts (neurotensin): marker, IEP PMID:8866516
- P2rx4 (purinergic receptor P2X 4): marker, IEP PMID:29927790
- P2ry12 (purinergic receptor P2Y12): implicated, IMP PMID:20665560
- Pde4a (phosphodiesterase 4A): marker, IEP PMID:26706904
- Pde4b (phosphodiesterase 4B): implicated, IMP PMID:26706904
- Pde4d (phosphodiesterase 4D): marker, IEP PMID:26706904; IEP PMID:28138318
- Plau (plasminogen activator, urokinase): marker, IEP PMID:22300381
- Polg (DNA polymerase gamma, catalytic subunit): implicated via orthology, IEA based on MIP1 (Sce)
- Pomc (proopiomelanocortin): implicated, IMP PMID:23624847
- Procr (protein C receptor): marker, IEP PMID:27771530
- Ptgs1 (prostaglandin-endoperoxide synthase 1): marker, IEP PMID:14576556
- Ptgs2 (prostaglandin-endoperoxide synthase 2): marker via orthology, IEA based on PTGS2 (Hsa) | marker, IEP PMID:14871450
- Reg3b (regenerating family member 3 beta): marker, IEP PMID:15896308
- Runx2 (RUNX family transcription factor 2): marker, IEP PMID:34902518
- Serpinf1 (serpin family F member 1): marker, IEP PMID:22300381
- Shh (sonic hedgehog signaling molecule): marker, IEP PMID:22994531
- Socs1 (suppressor of cytokine signaling 1): marker, IEP PMID:27059231
- Sptbn4 (spectrin, beta, non-erythrocytic 4): implicated via orthology, IEA based on SPTBN4 (Hsa)
- Src (SRC proto-oncogene, non-receptor tyrosine kinase): marker, IEP PMID:33746000
- Tgfb1 (transforming growth factor, beta 1): marker, IEP PMID:24979268
- Tlr3 (toll-like receptor 3): marker, IEP PMID:20638911
- Tlr4 (toll-like receptor 4): marker, IEP PMID:15145554
- Tnf (tumor necrosis factor): marker, IEP PMID:19543754; IEP PMID:24845379
- Trpa1 (transient receptor potential cation channel, subfamily A, member 1): marker, IEP PMID:18514429
- Ttr (transthyretin): implicated via orthology, IEA based on TTR (Hsa)

Disease: peripheral nervous system disease
A nervous system disease that affects the peripheral nervous system.
Identifier: DOID:574
Synonyms: peripheral nerve disease; peripheral nerve diseases; peripheral nervous system diseases; Peripheral Nervous System Disorders; PNS (peripheral nervous system) diseases; PNS Disease
Parent terms: is a nervous system disease
Child terms with annotated genes: autoimmune disease of peripheral nervous system (56); mitochondrial DNA depletion syndrome 6 (3); Harel-Yoon syndrome (1); leprosy (20); autonomic nervous system disease (39); mononeuropathy (148); peripheral nervous system neoplasm (68); polyneuropathy (62); neuritis (176); radiculopathy (3); nerve compression syndrome (4); neuropathy (1486); Inherited Peripheral Neuropathy (1); Amyloid Neuropathies (5); Congenital Pain Insensitivity (6); diabetic neuropathy (70)
